Tuberomammillary nucleus, ventral part
Mus musculus, Enrichr library Allen Brain Atlas

Set type: genes expressed above or below the brain average in a brain structure
Resource: http://www.brain-map.org/

Up-regulated or higher (301):
Arsk, Cldn10, Ncstn, Polr2c, Unc119, C17ORF104, Usp16, Mpo, Arpc1b, Isg15, Ccdc93, Cideb, Pax9, Slc15a2, F3, Gpx6, Emp3, Plpp5, Shd, Kif18b, CALML5, Plcd1, Kcnj8, OR7A17, Arhgap22,
Isl2, Gnat2, Rgs3, Ung, Piwil4, Arhgap17, Adh7, Slc2a4, Spata4, Ifit1bl2, Ngfr, Sytl4, Med27, Frg1, Adamts2, Adcy7, Dapl1, Arg1, Rbm11, C6ORF211, Tmem38b, Zfp618, Gpr62, Mogat2, Pold2,
Slamf9, Hars2, Rab38, Asb5, Cav1, Msrb2, Pdia5, Lrrc40, C19ORF43, G3bp1, Stk11ip, Rbpms2, Trim28, Pygl, Pnck, Wnt6, Mapk12, Pdgfrb, Rpp21, Abcg2, Ccs, Insl5, Steap3, Tex28, Spag11b,
Nit2, Hck, Ahsg, Stat5b, Rassf1, Ccn4, Eya4, Ctsz, Slc6a20b, Wif1, Dnase2a, Or6s1, Sds, Kdm4b, Adamts1, Sec31b, Klkb1, Bcl3, Ccnb1, Shq1, Fezf1, Aimp2, Psmg2, Nr1h3, Fbxl4,
Acss1, Fars2, Slc5a2, Upk1b, Fbln1, Htr6, Ddx47, Ezh2, Nhlh2, Rad51ap1, Haus4, Prkab1, Ermap, Pacrgl, Obscn, Nkg7, Riok1, Gpat2, Tmem161b, Fcrl5, Maob, Alkbh3, Pcdhb14, Hhat, Kif18a,
Ddx5, Krcc1, Timm50, C21ORF62, Bik, Rnase4, Ghrhr, Mageb16, Liph, Pdia2, Ido2, Esco2, Hemgn, Tnk1, Angel2, Gpr35, Edaradd, Vtn, Tmem53, Sla2, Cxcl13, Zbtb24, Rfx6, Pilra, C8ORF33,
Kif17, Gfpt2, Gpn3, Slc17a2, Mapkap1, Grin2d, Gstm4, Loxl3, Cwc25, Atf3, Rfx1, Acoxl, Rpl12, Ctsk, Sav1, Cldn22, Gfi1, Rras2, Lat, Pdik1l, Tyk2, Clrn3, Il17rb, Hsf2, Hoxd10,
Srpk3, Nmrk1, Apoc4, Cetn3, Acer3, Asb4, Il6ra, Haus8, Atg7, Dnajc16, Pts, Bloc1s1, Cdh3, C5ORF45, KIAA0895, P3h1, Spon2, Slamf7, Gabrp, Slc18a2, Hgfac, Crip3, Accs, Rsu1, Lmbr1l,
Mrpl24, Muc13, Dynlt4, Vma22, Peli2, Ddx20, VN1R4, Mettl21a, Prmt6, Card11, Ralgps2, Panx3, Hdc, Gpc4, Smad2, Gtpbp10, Appbp2, COMMD3-BMI1, Grap2, Slc16a14, Supt7l, Recql5, Tmprss11d, Dennd10, DEFB116,
Zbtb35, Rps6kb2, Plekho2, Rpia, Dock7, Eaf2, Alpi, Nupr1, Tmc6, C11ORF85, Impg1, Fzd5, Foxm1, Ahnak, Pcbd1, ZNF275, Dcbld1, Cdk20, Dpm3, Rassf6, Itln1, Fank1, CYP4F22, Hook3, Syt6,
Isl1, Il1f10, Nudcd2, Pard6g, Dcxr, Ltbp2, Crabp2, Ggt1, Epha8, Aknad1, Sardh, Mylk, Txnrd3, Adi1, Gtf2h1, Clcc1, Tgfbr1, Degs2, Tigd2, Thbd, Foxj3, Gpr4, Fastkd5, Srd5a2, Mtmr10,
Npff, Washc1, Sfxn1, Ostc, Aldh2, Alox15, Dusp29, Cul7, Bpifa1, Upp2, Amdhd2, Gsta3, Bsx, Ano1, Stn1, SAA2-SAA4, Pabpc4l, Sema4a, Aldh1l1, Tnfrsf11b, Il21, Mmp3, Ccl22, Cd79a, Akr1b10,
Slc25a24

Down-regulated or lower (300):
Aars1, Abcc5, Abcg1, Acbd5, Acsl3, Actr1a, Acy1, Agr3, Agtpbp1, Ahcyl1, Aip, Amd1, Ankrd52, Ap3d1, Apbb3, Aplp2, App, Por, Asxl2, Ate1, Atp5f1a, Atp5mk, Atp6v1d, Bbc3, Bltp1,
BOD1L1, Brms1l, Bscl2, C19ORF52, C1ORF43, C4ORF36, C5ORF34, C6ORF222, Camsap2, Caskin1, Ccdc124, Ccdc91, Ccdc92, Ccnt2, Cct3, Cct5, Cd248, Cdh20, Cdk16, Cdk8, Cdkn2a, Cgn, Ckap5, Clpp, Cltc,
Commd7, Cops3, Cops7b, Copz2, Coxfa4l2, Crisp1, D130043K22Rik, Dctn1, Dctn3, Dhx36, Dnaja1, Dnaja2, Dnajc27, Dpp6, Dpp8, Dstyk, Dync1h1, Dync1li2, Dync2h1, Dzip3, Eef2, Ehmt2, Eif1ax, Elac2, Emp2,
Ercc1, Fam167a, Farp1, Fbxl15, Fbxo42, Fbxo7, fh, Flvcr2, Foxj1, Frmd4a, Fxr1, Gadd45a, Gak, Gdap2, Gde1, Glcci1, Glrb, Cycs, Gpatch1, Gpr135, Gpr19, Hgs, Higd2a, Hnrnpr, Hoxc12,
Ift88, Il17re, Insig2, Ints11, Iqcb1, Kansl2, Kars1, Kcnab1, Kcnk9, Rbp2, Khnyn, KIAA1377, KIAA1549L, Klhl4, Krt12, Krt26, L3mbtl3, Lamp1, Dld, Letm1, Lgi2, Lin52, Lmo4, Lmtk2, Lrrfip1,
Ly6g5c, Mad1l1, Bap1, Mecr, Med19, Meis2, Mettl1, Mettl3, Mitf, Mllt1, Mob4, Mgat2, Mphosph8, Mrfap1, Mrpl37, Mrpl58, Mta3, Mtg1, Mthfs, Mus81, Ncdn, Nckipsd, Ndrg3, Ndrg4, Ndufb2,
Nek1, Nfe2l1, Nfkbib, Nme7, Nmnat2, Nrip3, Nudt7, Nup188, Nup85, Nup93, Ocln, Opcml, Ophn1, Oxsr1, P2ry13, P4hb, Paf1, Pakap, Palm3, Pank4, Park7, Pde6c, Pdhx, Pdpk1, Pex16,
Pgk1, Pgk2, Phldb1, Pias4, Pip4p1, Pisd, Plac8l1, Plbd2, Plekhg6, Plekhm2, Plxnb3, Pnliprp1, Pnpla5, Polb, Polr3a, Ppil1, Ppm1h, Ppp1r1b, Ppp2r3a, Ppp5c, Prkcsh, Prpf18, Cap1, Pstpip2, Ptgfrn,
PTPN20B, Ptpn9, Ptprb, Rab3a, Rad23a, Ranbp1, Rflnb, Rhot1, Rnf103, Rnf217, Rnf6, Rnf7, Robo3, Rpf2, Rtp1, Sack1h, Scap, Scn8a, Sdhb, Serbp1, Sez6l2, Sf3a1, Shox2, Sin3a, Slc15a5,
Slc5a1, Smc3, Snap25, Snapc3, Snapc4, Sncb, Snrpd1, Snx14, Snx19, Sox8, Sparcl1, Spop, Spsb3, Srm, Ssb, St13, St3gal3, St6galnac3, Stam, Rp2, Stk38, Stmn2, Stoml2, Stxbp5, Sugt1,
Supv3l1, Surf1, Tbc1d5, Tbk1, Ticam2, Timm22, Timm44, Tk2, Tln1, Tmbim1, Tmed5, Tmem25, Tmem98, Tmx4, Tnf, Tnfaip3, Tpr, Trappc3, Trappc8, Trpa1, Ube2j1, Ube4a, Ube4b, Ubl3, Ubn1,
Ubr1, Ufm1, Unc80, Vapb, Vegfa, Virma, Vmp1, Vrk1, Wdr7, Wrap53, Rad51, Xrn2, Ywhaq, Zfp12, Zfp385b, Zfp639, Zfp800, Zfp90, ZNF398, ZNF597, ZNF780A, Zranb1, Zscan22, Zswim7, Zwint
